Gene list: shut
Species: Homo sapiens
Database: Harmonizome dataset GeneRIF Biological Term Annotations
Set type: biological term
Association: gene-biological term associations from literature-supported statements describing functions of genes
Measurement: association by literature curation

Genes (8):
- CDH1 (cadherin 1)
- CHRNE (cholinergic receptor nicotinic epsilon subunit)
- FOXM1 (forkhead box M1)
- IER3 (immediate early response 3)
- IFNG (interferon gamma)
- PML (PML nuclear body scaffold)
- PROM1 (prominin 1)
- SKIL (SKI like proto-oncogene)
